Organism: Gallus gallus
Source: miEAA, miRBase Cluster precursor

microRNAs (1):
- gga-mir-6566

microRNA set: chr16 522800 575952
